Disease: Hirschsprung's disease
Species: Drosophila melanogaster
Database: Alliance of Genome Resources disease annotations
Description: A megacolon that is characterized by a blockage of the large intestine due to improper muscle movement in the bowel.
Identifier: DOID:10487
Synonyms: aganglionic megacolon; colonic aganglionosis; congenital intestinal aganglionosis; congenital megacolon; Hirschsprung disease; Hirschsprungs disease
Parent terms: is a megacolon; is a Digestive System Abnormalities
Child terms with annotated genes: Goldberg-Shprintzen syndrome (1); Mowat-Wilson syndrome (1); PCWH syndrome (1); Waardenburg Syndrome Type 4 (1)
Evidence codes: IEA electronic annotation

Associated genes (21):
- Ace (Acetylcholine esterase): marker via orthology, IEA based on ACHE (Hsa)
- CG4757 (uncharacterized protein): marker via orthology, IEA based on ACHE (Hsa)
- Egfr (Epidermal growth factor receptor): implicated via orthology, IEA based on Erbb2 (Mmu)
- Est-P (Esterase P): marker via orthology, IEA based on ACHE (Hsa)
- Glut1 (Glucose transporter 1): marker via orthology, IEA based on SLC2A1 (Hsa)
- GstT1 (Glutathione S transferase T1): implicated via orthology, IEA based on GSTT1 (Hsa)
- GstT2 (Glutathione S transferase T2): implicated via orthology, IEA based on GSTT1 (Hsa)
- GstT3 (Glutathione S transferase T3): implicated via orthology, IEA based on GSTT1 (Hsa)
- GstT4 (Glutathione S transferase T4): implicated via orthology, IEA based on GSTT1 (Hsa)
- hh (hedgehog): implicated via orthology, IEA based on Ihh (Mmu), SHH (Hsa)
- Jhedup (Juvenile hormone esterase duplication): marker via orthology, IEA based on ACHE (Hsa)
- jing (jing): implicated via orthology, IEA based on Aebp2 (Mmu)
- MED24 (Mediator complex subunit 24): implicated via orthology, IEA based on med24 (Dre)
- mys (myospheroid): implicated via orthology, IEA based on Itgb1 (Mmu)
- Pink1 (PTEN-induced putative kinase 1): implicated, CEA (Pink1<5>) PMID:29361562
- Pvr (PDGF- and VEGF-receptor related): marker via orthology, IEA based on KIT (Hsa)
- Ret (Ret oncogene): implicated, CEA (Ret<LM2>) PMID:29361562; CEA (Ret<LM3>) PMID:29361562; CEA (P{KK107206}unspecified) PMID:29361562; 1 more | implicated via orthology, IEA based on RET (Hsa), Ret (Mmu)
- Sox100B (Sox100B): implicated via orthology, IEA based on SOX10 (Hsa), sox10 (Dre)
- Syx1A (Syntaxin 1A): implicated via orthology, IEA based on STX1A (Hsa)
- wntD (wnt inhibitor of Dorsal): implicated via orthology, IEA based on WNT8B (Hsa)
- zfh1 (Zn finger homeodomain 1): implicated via orthology, IEA based on ZEB2 (Hsa)

Further genes annotated to more specific terms (1):
CG14043
